TRDN (Homo sapiens): relations recorded in curated interaction databases

TRDN interacts with ABCB10 (IntAct/BioGRID) [PMID 28514442, 33961781]; ABCC5 (IntAct/BioGRID) [PMID 28514442, 33961781]; AIFM1 (IntAct/BioGRID) [PMID 30021884]; ANKH (BioGRID) [PMID 33961781]; ASPH (HPRD) [PMID 11069905]; ATAD3B (BioGRID) [PMID 33961781]; BET1 (IntAct/BioGRID) [PMID 28514442, 33961781]; CALM1 (BioGRID) [PMID 15840729]; CALM2 (BioGRID) [PMID 15840729]; CALM3 (BioGRID) [PMID 15840729]; CASQ1 (BioGRID) [PMID 24325401]; CASQ2 (BioGRID/HPRD) [PMID 7721813, 10748065, 11113462, 14638677]; CDK2 (HPRD) [PMID 10846177]; CDK4 (HPRD) [PMID 15232106]; CDKN1A (HPRD) [PMID 15232106]; CDKN2A (HPRD) [PMID 15232106]; DBF4B (HPRD) [PMID 12065429]; DIAPH1 (HPRD) [PMID 12065429]; EFNB1 (BioGRID) [PMID 33961781]; EMC1 (BioGRID) [PMID 33961781]; EMC10 (IntAct/BioGRID) [PMID 28514442, 33961781]; EMC2 (IntAct/BioGRID) [PMID 28514442, 33961781]; EMC3 (IntAct/BioGRID) [PMID 28514442, 33961781]; EMC4 (IntAct/BioGRID) [PMID 28514442, 33961781]; EMC7 (IntAct/BioGRID) [PMID 28514442, 33961781].
TRDN interacts with EMC8 (IntAct/BioGRID) [PMID 28514442, 33961781]; EMC9 (BioGRID) [PMID 33961781]; EXOG (IntAct/BioGRID) [PMID 28514442, 33961781]; FAM234B (BioGRID) [PMID 33961781]; GOLIM4 (IntAct/BioGRID) [PMID 28514442, 33961781]; GOSR2 (IntAct/BioGRID) [PMID 28514442, 33961781]; GP1BB (IntAct/BioGRID) [PMID 28514442, 33961781]; HRC (BioGRID/HPRD) [PMID 11504710, 12480542]; JPH1 (IntAct/BioGRID) [PMID 28514442, 33961781]; KCNE4 (IntAct/BioGRID) [PMID 32296183]; KCNN4 (BioGRID) [PMID 33961781]; LMAN2L (IntAct/BioGRID) [PMID 28514442, 33961781]; LRP10 (IntAct/BioGRID) [PMID 28514442, 33961781]; MANEA (IntAct/BioGRID) [PMID 28514442, 33961781]; MCM10 (HPRD) [PMID 15232106]; MCM2 (HPRD) [PMID 10523313]; MCM3 (HPRD) [PMID 9250678]; MCM4 (HPRD) [PMID 12614612]; MCM5 (HPRD) [PMID 12614612]; MCM7 (HPRD) [PMID 12614612]; MPV17L2 (IntAct/BioGRID) [PMID 28514442, 33961781]; MTA3 (IntAct) [PMID 26028330]; NAT14 (IntAct/BioGRID) [PMID 28514442, 33961781]; NPM1 (IntAct/BioGRID) [PMID 30021884]; NR3C1 (BioGRID) [PMID 31182584].
TRDN interacts with ORC1 (HPRD) [PMID 10523313, 12614612]; ORC2 (HPRD) [PMID 10523313]; ORC4 (HPRD) [PMID 10523313]; ORC5 (HPRD) [PMID 10523313, 15232106]; ORC6 (HPRD) [PMID 10523313, 12614612]; PCYOX1 (IntAct/BioGRID) [PMID 28514442, 33961781]; PDIA5 (IntAct/BioGRID) [PMID 28514442, 33961781]; PPIB (IntAct/BioGRID) [PMID 32296183]; PTPRN (IntAct/BioGRID) [PMID 32296183]; PXMP2 (IntAct/BioGRID) [PMID 28514442, 33961781]; RARA (BioGRID) [PMID 30021884]; RHOT1 (BioGRID) [PMID 33961781]; RMDN3 (BioGRID) [PMID 33961781]; RPS4X (BioGRID) [PMID 33961781]; RYR1 (BioGRID/HPRD) [PMID 7721813, 9890886, 10212196, 11069905, 14638677]; SCAMP3 (BioGRID) [PMID 33961781]; SEC63 (BioGRID) [PMID 33961781]; SEMA3A (HPRD) [PMID 10373557, 10523313]; SOCS3 (IntAct/BioGRID) [PMID 25814554]; SPDL1 (BioGRID) [PMID 30258100]; STX12 (IntAct/BioGRID) [PMID 28514442, 33961781]; STX8 (IntAct/BioGRID) [PMID 28514442, 33961781]; TMEM106B (BioGRID) [PMID 33961781]; TMEM192 (IntAct/BioGRID) [PMID 28514442, 33961781]; TMEM205 (IntAct/BioGRID) [PMID 28514442, 33961781].
TRDN interacts with TMEM223 (IntAct/BioGRID) [PMID 28514442, 33961781]; TMEM9 (BioGRID) [PMID 33961781]; TMEM9B (IntAct/BioGRID) [PMID 28514442, 33961781]; UGT8 (IntAct/BioGRID) [PMID 28514442, 33961781]; VTI1B (IntAct/BioGRID) [PMID 28514442, 33961781]; ZFPL1 (IntAct/BioGRID) [PMID 28514442, 33961781].